Cell type: Cancer stem cell, Undefined, Acute B Lymphoblastic Leukemia
Species: Homo sapiens
Database: CellMarker 2.0
Papers: Cancer stem cells: problems for therapy?. The Journal of pathology 2010 (PMID 21125672)
Tissue: Undefined
Condition: Acute B Lymphoblastic Leukemia

Marker genes (3):
- CD19 (CD19 molecule): review (PMID 21125672)
- CD38 (CD38 molecule): review (PMID 21125672)
- PROM1 (prominin 1): reported as CD133; review (PMID 21125672)
